Gene set: regulation of protein glycosylation
Species: Homo sapiens
Database: Harmonizome dataset GO Biological Process Annotations 2023
Description: Any process that modulates the frequency, rate or extent of protein glycosylation. Protein glycosylation is the addition of a carbohydrate or carbohydrate derivative unit to a protein amino acid, e.g. the addition of glycan chains to proteins. (Gene Ontology, GO_0060049)
Link: http://amigo.geneontology.org/amigo/term/GO_0060049
Set type: biological process
Association: gene-biological process associations from curated gene annotations
Measurement: association by literature curation

Genes (8):
CHP1 GOLGA2 FKTN SLC51B ACER2 ABCA2 RAMP1 ALG10B
